Gene set: VERTICAL CUP-DISC RATIO (MULTI-TRAIT ANALYSIS)
Species: Homo sapiens
Database: Enrichr library GWAS Catalog 2025
Set type: genes mapped to variants associated with a trait
Resource: https://www.ebi.ac.uk/gwas

Genes (120):
ABI3BP, ABO, ACOXL, ADAMTS8, ADAMTSL1, ALDH1A3, ANKRD55, ASB7, ATOH7, BCAS3, BMP2, BMP4, CACNG1, CACNG4, CARD10, CDC42BPA, CDC7, CHEK2, CHSY3, CLDN23, COL4A1, CPE, CREB5, CUX1, CYP26A1,
DCBLD2, DCLK1, DGKB, DHRS3, DUSP1, EFEMP1, ELP4, ENO4, EPHA3, EXOC2, EYA1, F5, FAM76B, FAT4, FERD3L, FLNB, FLRT2, GAS1, GJA1, GMDS, GSX2, H1-0, HIPK3, HORMAD2, HSF2,
HSPA12A, IFT54, IGF1R, IRS2, IRX1, ISL1, ITPR2, KBTBD8, KIAA1549L, KIF6, LOXL1, LRIG1, LTBP3, MAPRE1, MINAR2, MSC, MYO16, MYOF, NEBL, NT5C1B, PCED1B, PDGFRA, PDZD2, PELO, PKN2,
PLEKHG3, PNPT1, POLR1F, PPM1A, PPP1R36, PPP1R9B, PRAG1, PRDM16, PTBP1, RARB, RBM23, RERE, RFLNA, RIC8B, RPAP3, RPE65, RREB1, SALL1, SGCA, SH3GL2, SLC6A15, SRSF3, SSPN, STK38, SUN5,
TCF7, TGFB2, TGFBR3, THSD4, TLL1, TMEM135, TMTC2, TRIM71, TRIOBP, TSHZ3, TTC28, TUT7, VCAN, VDAC1, VPS13D, WLS, XRCC4, ZNF664, ZNF678, ZSWIM6
